Organism: Xenopus laevis
Source: Gene Ontology annotations
Aspect: molecular function
Evidence codes: IDA direct assay; IEA electronic annotation; ISS sequence or structural similarity

Genes annotated directly (4):
- carm1.S (coactivator associated arginine methyltransferase 1 S homeolog): enables, IEA; ISS
- prmt1.L (protein arginine methyltransferase 1 L homeolog): enables, IDA PMID:18636753; IEA
- prmt6.S (protein arginine methyltransferase 6 S homeolog): enables, IEA; ISS
- prmt9.L (protein arginine methyltransferase 9 L homeolog): enables, IEA; ISS

Genes annotated directly: enables, IEA (8):
prmt1.S, prmt2.L, prmt3.S, prmt8.S, prmt5.L, carm1l.L, prmt5.S, prmt7.L

Further genes annotated to more specific terms (1):
ndufaf7.S

GO term: protein-arginine N-methyltransferase activity
Catalysis of the reaction: S-adenosyl-L-methionine + (protein)-arginine = S-adenosyl-L-homocysteine + (protein)-N-methyl-arginine.
Identifier: GO:0016274
Synonyms: PRMT activity
Parent terms: is a protein methyltransferase activity; is a arginine N-methyltransferase activity
Child terms with annotated genes: protein-arginine omega-N monomethyltransferase activity (4); protein-arginine omega-N asymmetric methyltransferase activity (8); protein-arginine omega-N symmetric methyltransferase activity (5); histone H3R17 methyltransferase activity (1); histone H4R3 methyltransferase activity (6); histone H3R2 methyltransferase activity (2); histone H2AR3 methyltransferase activity (2); histone H3R8 methyltransferase activity (1); histone H3R26 methyltransferase activity (1)
